Organism: Homo sapiens
Source: ChEA3 tissue library, liver
Content: genes co-expressed with the factor in samples of this tissue

Co-expressed genes (300):
COLEC12 GATA6 PDZRN3 MAGEL2 NAALAD2 TSPYL3 TMEM132C NAP1L3 VANGL2 COL21A1 PLPPR3 TMEFF1 ST8SIA2 FRAS1 TYRO3 PTCH1 SLC7A8 SLC7A3 MMP16 CTNNB1 RP11-175B9.3 PHF2 TMEM88 RASL12 FMOD
MEST SOX8 FZD8 EFNB2 CRB2 PTPN5 CDKN1C PCDHA10 CPXM1 PTPN13 COL15A1 SLIT3 ARID3A PCDHB15 ADGRL3 HCN4 RFLNA MAGED2 ATP5PDP2 LIN28A PODXL LRCH2 SALL3 ASIC2 PNMA8A
LHFPL1 CCDC8 MYH10 RSPO2 RASL11B PGAP1 CACHD1 TUB IGLON5 KIF26B SERPINH1 TUBB2B STK32B DRC11 CTD-2027I19.2 ELAPOR2 NXN TRIM71 PCDHB2 EPHA6 IGF2BP1 RP11-350D17.3 ISL1 PRDM16 PRDM6
CCND2 ZNF711 ZNF660 TMEM98 PCDH8 RAB3D CRISPLD1 HIC2 UNC5C MYCN LRRTM1 EFNB3 KDM5B ROR2 SMTNL2 SLC4A8 RPS15AP7 TRBV21-1 IGDCC3 UNC5B PABPC4L EPHA4 TET1 MACROH2A2 NRP2
GAL3ST3 COL8A2 SEPTIN8 BNC1 RAVER2 RP13-650G11.1 HOXB1 HAPLN1 KIF5C AC006335.2 ADAMTS7 FIBIN SALL4 DKK2 MRPS18CP4 PACS2 AC009133.23 RAB11FIP3 TMEM235 ACTC1 CENPVL3 SPOCK3 HABP4 SMAD6 RP11-68E19.1
LAMB1 CDH11 RP11-463C14.1 HAND1 SOSTDC1 PCDH7 SPMIP5 CRABP1 PCDHA12 GUCY2D EDNRA EXT2 DIO3 ITM2C CRACD ZNF286A ISCA1P3 TYRP1 SCUBE3 FOCAD ZNF496 TTC3 HIF3A VRTN GPC4
APBB1 METTL24 CFC1 ULK2 DNAJB5 DNMT3B ZNF738 RP11-887P2.3 ZNF14 TBXT LCN6 LIX1 ADAMTS15 CTC-338M12.13 MPZL1 LRRN4 PCDHA2 COL26A1 CTD-3074O7.11 MORF4L2 UTRN ZNF677 SPSB4 HRC EGFL6
PKDCC ALPK3 BOC IL6ST TRGVA FBLN1 RPS29P20 ARHGAP28 SLIT2 MARCKS PLD3 MEX3A RPL31P57 CD200 CPZ SPTBN1 DCHS1 NCK2 LRP4 GRIP1 AP2A2 LRP2 LEF1 FREM1 GLG1
LLGL1 PHACTR2 DPP10 RP11-466C23.5 TEAD2 ENTPD4 USP11 GNB3 XRCC6P3 SOX4 LIG3 CCDC184 SELENOV TRPC1 PRDX3P4 C1QL2 USP22 PGAP6 PLCG1 KIF1A APLP2 COPG2 CSRNP3 FREM2 TMEM119
PABPC1P7 SEMA6D DUSP15 ZNF705D PTPDC1 CD300LG ADAMTS1 BRSK1 MAP1B OLFML3 DIPK1B ZNF625 SMOC2 PCDHA11 PCDH10 COL11A1 MDFI ARL10 ZNF516 ARID1A CTB-63M22.1 PLEKHA8 FBN3 CIB2 ZFP42
NLRP2 PITX2 AGPAT4 LAMC1 AK4P4 INSRR SEMA3D LHFPL2 ZNF608 CEP85L TEX38 PPP1R9A BAMBI PMFBP1 CTSV CHSY1 PCDH17 SERBP1P3 PCDHGB6 C1QTNF5 SYNGAP1 DNMT3A VAT1 ROBO2 CILP2
SBK1 SLC39A10 GXYLT2 SLN ITGA8 CTPS2 PCDHA7 ABR HAND2 PCDHAC1 TMEM200A COL11A2 IGSF3 SEC31A TSPAN11 USP51 RPRM FSHR ANKRD50 ARHGEF10 NEO1 IGF2 NT5CP1 LAMC3 PLEKHG5

Transcription factor: ZNF423 (zinc finger protein 423)
